Voltage-gated calcium channel alpha-2/delta-2 (CACNA2D2)
Therapeutic Target Database, literature-reported target

Gene: CACNA2D2
Synonyms: Voltage-gated calcium channel subunit alpha-2/delta-2; Voltage-dependent calcium channel subunit delta-2; Voltage-dependent calcium channel subunit alpha-2-2; CACNA2D2
Class: Voltage-gated ion channel
Function: The alpha-2/delta subunit of voltage-dependent calcium channels regulates calcium current density and activation/inactivation kinetics of the calcium channel. Acts as a regulatory subunit for P/Q-type calcium channel (CACNA1A), N-type (CACNA1B), L-type (CACNA1C OR CACNA1D) and possibly T-type (CACNA1G). Overexpression induces apoptosis.

Drugs by highest clinical status
Investigative: PD-144550 (inhibitor); 3-Aminomethyl-5-methyl-hexanoic acid (inhibitor)
